# KYSE30

Organism: Homo sapiens
Source: Harmonizome dataset DepMap CRISPR Gene Dependency
Set type: cell line
Association: gene-cell line associations by sensitivity of cell line to gene knockdown
Measurement: relative cell proliferation

Genes (391):
POM121L12, LANCL2, PSPH, SUMF2, MYH2, FKBP9, MYH8, NADSYN1, ABRA, LHFPL7, DNAH9, PHKG1, LEFTY1, FANCG, B3GNT5, HRAS, ATOX1, VIL1, VSX2, KIF1A, HLA-F, CYP4F3, KRT14, TP53BP1, OR4D6,
PDZD2, SGSM1, NKAPL, ESPNL, CFAP65, FOXJ3, TRPV2, ATP7A, PCBP3, PLPP7, HCRTR1, ELF3, RAI1, ENTPD2, TMEM266, RNASET2, PRMT7, TCTN1, HIVEP3, MROH7, DDR1, TRABD2A, SYNC, SIMC1, CFAP52,
SP140, LPXN, ADGRA1, ALDH3A1, ITGA4, PDS5B, TP73, PLCL1, NAT8, SORBS2, GPR37L1, LIPE, FADS2, CKM, PDZK1IP1, MTX2, RAB29, CLDN16, GPR32, LIFR, KLF12, DYNLT1, LRRC15, MS4A8, GALNT16,
TMEM61, AGT, CEACAM16, KRABD1, ENAH, C2CD4D, SNRK, MACROH2A2, NPHS2, LIN37, SNX3, TMEM63C, AMBN, MANSC1, FAM186B, AADAC, ARHGEF11, ENTPD1, PDE8B, TSHR, DNAI2, NCALD, SEPTIN14, SLC45A2, SLC71A2,
DNMT3B, RALY, FANCL, ZSWIM5, ZNF713, CYP17A1, EPHB3, ENGASE, CABP2, DRC3, SLC5A8, NHEJ1, SULT2B1, HNRNPAB, COMMD7, DPYSL4, MTMR11, IFT22, WIPF3, PPP2R5E, PHF14, F12, TOX2, VGLL1, GLT6D1,
GFPT2, SCGN, GRIPAP1, JSRP1, LYPD2, MAP3K13, TGFBR1, CASR, CD37, CILK1, SLC7A14, SYT5, ZBTB2, PTP4A2, PTP4A3, SIRPG, TMEM82, OR9Q2, OR5B17, UAP1L1, SAXO4, SP140L, SLC6A7, FANCD2, CTDSP1,
SYNE1, B4GALT1, GIGYF2, MNMIP1, SSR1, NCS1, DCPS, SMTNL2, DYNLT2B, CAPRIN1, RAB8A, THAP12, ERCC4, TSR3, DHX57, TNFRSF13B, C3orf70, EGR3, DCDC2, PPP1CC, TUBB3, SLC7A9, TEAD2, EPHX2, CSRP3,
PRAMEF2, ZNF322, FAM89A, AMZ1, LAIR1, NMUR2, C22orf42, FANCI, TOP1MT, ZNF648, TGFB3, TAS2R7, RNF133, TEF, TGFBR2, CIART, PODN, DOC2A, MYBPC2, LARP4B, IL12A, CCDC22, ZFP90, LRCH2, ZC3H7A,
EMID1, WFDC2, FOXM1, GANAB, KRTCAP2, SP2, IHH, NEB, TMEM8B, TIE1, RELN, ZSCAN20, OCM2, DCAF15, TSN, CD151, CTSW, VPS35L, TMEM119, HPSE2, ERBB3, PNMA8A, AZIN2, METAP1D, ABCC3,
OR1J4, PLEKHM2, SYT17, DYM, SPANXN5, RAD51B, AK1, ARX, SSR4, RASL10B, SLC51A, CC2D1B, FFAR1, SLAIN1, TEAD3, RASSF2, DNAJC22, RBP4, CMKLR1, HTT, USHBP1, UBB, MCM9, UNC5A, SLC68A1,
SLC35A2, IFITM5, PKN3, HIKESHI, WASHC5, CFB, ST6GALNAC6, CGN, SLC35A3, NPDC1, MTTP, EDC3, COMMD4, IL1RN, SLC5A4, TMEM165, FBP2, GJA9, ECM1, GABBR1, OR4X1, SSR2, KLHDC7A, DHX29, SMG9,
ARVCF, CD300A, FANCA, CBLIF, RSU1, TMEM233, SELP, FANCF, SPATA6, BPIFA1, ZNF827, MICA, OR5B2, NOVA2, RANBP9, GHRHR, KRTAP6-2, VASH1, SPTAN1, SSR3, MNT, TIMM8A, VAV2, IQGAP3, PPM1K,
FGF14, HOGA1, HRG, CAMSAP1, MON1B, ZSCAN2, RHOT2, SFR1, CACYBP, ZMYND12, PXN, GSC2, CXXC1, PPP1R14D, AP5Z1, KIF12, ATP1A3, ZNF74, ZNF506, PELI3, ORM1, FBN3, EPC2, PF4, CELA2B,
PPIL6, RAC3, NTRK1, COL5A1, ATP13A4, HPS4, BTNL8, FAAP100, PAFAH2, SLC7A4, HTN3, TRNAU1AP, TIMM17A, CCL26, PEF1, GDF5, HSD17B2, EVPLL, BRIP1, RFWD3, TEX44, ALOX5AP, CCDC142, LRRFIP1, HSBP1,
NEXMIF, FIS1, AQP12B, CLCN7, OR14J1, PRR29, MEAK7, MOXD1, CHRNG, ILK, IGFBP6, MUSK, MPHOSPH8, ADGRG3, UNC45A, RRAGC, SLC7A5, GGT7, PWWP2B, EFNB1, PCSK9, FANCC, CDC25A, PLA2G4C, PLAGL2,
INSRR, CDKN2C, SOHLH1, HYI, SCGB2A1, NLRP9, TRIM42, PGPEP1L, EGFR, SLC7A6, MATN1, GC, RPRD2, CWF19L1, ATG2A, STT3A

Link: https://depmap.org/portal/cell_line/ACH-000777
